microRNA set: GO0001675 acrosome assembly
Species: Mus musculus
Database: miEAA, miRWalk GO mature

microRNAs (10):
- mmu-miR-15a-5p
- mmu-miR-19b-3p
- mmu-miR-301b-3p
- mmu-miR-9-5p
- mmu-miR-136-5p
- mmu-miR-425-5p
- mmu-miR-181a-5p
- mmu-miR-7b-5p
- mmu-miR-541-5p
- mmu-miR-297a-5p
